# KAZALD1

Organism: Homo sapiens
Source: miEAA, NPInter mature

microRNAs (2):
hsa-miR-3192-5p hsa-miR-1227-3p
